# aerobic respiration (GO:0009060)

Organism: Caenorhabditis elegans
Source: WormEnrichr library GO Biological Process 2018
Set type: genes annotated to a Gene Ontology biological process

Genes (9):
- C14B9.10 (Complex III subunit 9)
- cox-6A (Cytochrome c oxidase subunit 6A, mitochondrial)
- mppb-1 (Mitochondrial-processing peptidase subunit beta)
- nduf-7 (putative NADH dehydrogenase)
- ndus-8 (putative NADH dehydrogenase)
- sdhb-1 (Succinate dehydrogenase)
- T02H6.11 (Cytochrome b-c1 complex subunit 7)
- T27E9.2 (Cytochrome b-c1 complex subunit 6)
- ucr-1 (Cytochrome b-c1 complex subunit 1, mitochondrial;Peptidase M16 C-terminal domain-containing protein)
